POLR2L
Homo sapiens, Enrichr library Enrichr Submissions TF-Gene Coocurrence

Set type: genes that most often occur with a transcription factor in gene lists submitted by users
Resource: http://amp.pharm.mssm.edu/Enrichr

Genes (299):
TALDO1, ATP6V0B, EIF3G, PSMD8, NHP2, RPL35, RPL26, HSPB1, RPL18, CCT7, COXFA4, RPS14, PGAM1, NDUFB10, PTMA, POMP, RPL5, POLR2I, SH3BGRL3, POLR1B, RPS19, EEF1A1, PPIA, COX6B1, ELOB,
POLR2E, ACTB, RPL10, TPI1, RPL29, FAU, BHLHE40, ERH, EEF1D, RPL19, UBL5, NDUFB9, RACK1, ATP5IF1, RPL24, NME1, CTDSP2, TSPO, PFN1, RPS26, GSTP1, MIF, RPL37A, EEF1B2, RPL10A,
PRDX1, RPS16, PARK7, S100A6, COX6C, RPS28, NDUFS6, PPA1, HSPE1, TRMT112, RPL23, TIMP1, ACTG1, ATP5MC1, PSMB2, LDHA, TIMM13, SRM, CST3, RPLP1, RANBP1, TRAF3, RPL22, RPL15, RPS27L,
RPL14, RPL39, ALDOA, TUBB, RPL38, COX7B, LDHB, RPL18A, TPT1, CCT3, HSPA8, EIF6, TMA7, PSMB6, RPL32, TAGLN2, SF3B5, SLIRP, RPS20, AP2S1, UBB, RPL34, RPL36, PPIB, S100A11,
RPL27, NCOA3, ATP5F1A, PRDX2, RPS13, IFITM3, TIMM8B, ATP5PO, ATP5F1D, COX8A, RPS11, PRDX6, SNRPD2, PABPC1, GPX4, PKM, LSM7, TXN, HSP90AB1, PSMC3, RPL35A, EDF1, MRPS7, POLR2G, P4HB,
B2M, OAZ1, EPRS1, SSR4, SOD1, RPL7A, CKB, SNRPG, ITM2C, MRPL41, MYL6, ODC1, CFL1, NDUFA3, RPL11, FTL, ROMO1, EIF4A1, NDUFA1, TXNIP, EIF3K, PEBP1, DYNLL1, DNPEP, S100A10,
PSMA1, RPS8, NOP10, POLR2F, DDOST, PHB2, RPS5, RPS24, MT2A, SLC25A5, NDUFA11, DAD1, UQCR11, RPL13, RPS15, MDH2, MRPS12, GPI, RPS15A, UQCRQ, PSMB4, HNRNPAB, PCNA, RPL36AL, NACA,
JPT1, ATP5F1B, HSP90AA1, CSTB, MRPL12, RPS21, ATP5MK, EIF3I, RPS27A, RRM2, LGALS1, CALR, COX7A2, COX7C, RPL13A, RPS29, COX5B, EEF2, SNRPF, RPLP0, SERF2, NUCLEOLIN, MYL12A, RPL37, TMSB10,
NDUFB2, RABAC1, TUBA1A, VIM, PRNP, NEDD8, GAPDH, ID1, RPL28, TIMM10, ATP5F1E, H2AX, RPS18, ANXA2, RUVBL2, CCT2, H2AZ1, SEC61G, RPS23, RPL3, ATP5PF, NDUFA13, ATOX1, COX4I1, SEC61B,
RPL23A, CHCHD2, DDR2, CYCS, PSMB1, RPS3, RPL9, IFITM2, UQCR10, ARPC1B, FBL, ATP5MF, HINT1, RAN, ENO1, SNRPB, NAA38, RPL8, RPL12, NDUFB11, DBI, RPL31, COX6A1, RPS9, APRT,
UBA52, PSMC5, ATP5MC3, NDUFB7, RPL30, RPS25, PSMB3, BANF1, S100A4, MRPL20, SNRPD3, CD63, TUBA1C, YBX1, HSPD1, RPS10, ATP5PD, EIF5A, PSMA7, RPLP2, ATP5MG, RPL6, CYC1, SRSF2, RPS4X,
FTH1, C1QBP, HSPA5, TUBA1B, NPM1, PSMB5, COX5A, UBC, NDUFA2, GPX1, PRMT1, RPS2, NDUFAB1, RPS6, RPL27A, PHB1, PGK1, AURKAIP1, TUBB4B, RPL4, RPL41, RPSA, LSM4, RPL7
